# negative regulation of chemokine (C-C motif) ligand 4 production

Organism: Macaca mulatta
Source: Gene Ontology annotations
Aspect: biological process
Evidence codes: IEA electronic annotation

Any process that stops, prevents, or reduces the frequency, rate, or extent of production of chemokine (C-C motif) ligand 4.

Genes annotated directly (1):
- ARG2 (arginase 2): involved in, IEA

Identifier: GO:0071644
Synonyms: negative regulation of CCL4 production; negative regulation of MIP-1b production
Parent terms: is a negative regulation of chemokine production; is a regulation of chemokine (C-C motif) ligand 4 production
Regulates: negatively regulates chemokine (C-C motif) ligand 4 production
